GO term: regulation of dendrite development
Species: Danio rerio
Database: Gene Ontology annotations
Description: Any process that modulates the frequency, rate or extent of dendrite development.
Identifier: GO:0050773
Parent terms: is a regulation of neuron projection development; is a regulation of developmental process
Regulates: regulates dendrite development
Child terms with annotated genes: regulation of dendrite morphogenesis (8); positive regulation of dendrite development (2); negative regulation of dendrite development (1)
Aspect: biological process
Evidence codes: IBA biological aspect of ancestor

Genes annotated directly (1):
- sez6a (seizure related 6 homolog a): involved in, IBA

Further genes annotated to more specific terms (11):
- bcl11ab (BCL11 transcription factor A b)
- caprin2 (caprin family member 2)
- efhc2 (EF-hand domain containing 2)
- hecw1b (HECT, C2 and WW domain containing E3 ubiquitin protein ligase 1b)
- hecw2b (HECT, C2 and WW domain containing E3 ubiquitin protein ligase 2b)
- kndc1 (kinase non-catalytic C-lobe domain containing 1)
- lzts1 (leucine zipper, putative tumor suppressor 1)
- obsl1b (obscurin like cytoskeletal adaptor 1b)
- pacsin1a (protein kinase C and casein kinase substrate in neurons 1a)
- pacsin1b (protein kinase C and casein kinase substrate in neurons 1b)
- ulk2 (unc-51 like autophagy activating kinase 2)
